Greig cephalopolysyndactyly syndrome
Xenopus tropicalis, Alliance of Genome Resources disease annotations

An acrocephalosyndactylia that has material basis in mutation in the GLI3 gene which results in abnormal development located in limb, located in head, located in face.

Identifier: DOID:14761
Synonyms: cephalopolysyndactyly syndrome; GCPS; Greig cephalopolysyndactyly (GCPS) syndrome; Greig syndrome; polysyndactyly with peculiar skull shape; polysyndactyly with peculiars skull shape
Parent terms: is a autosomal dominant disease; is a acrocephalosyndactylia; is a syndrome
Evidence codes: IEA electronic annotation

Associated genes (1):
- gli3 (GLI family zinc finger 3): implicated via orthology, IEA based on GLI3 (Hsa), Gli3 (Mmu)
